Organism: Xenopus tropicalis
Source: Gene Ontology annotations
Aspect: biological process
Evidence codes: IEA electronic annotation

Genes annotated directly (1):
- topbp1 (DNA topoisomerase II binding protein 1): acts upstream of or within, IEA

GO term: DNA amplification
The process in which the number of copies of a gene is increased in certain cells as extra copies of DNA are made in response to certain signals of cell development or of stress from the environment.
Identifier: GO:0006277
Parent terms: is a DNA biosynthetic process
